Organism: Rattus norvegicus
Source: Alliance of Genome Resources disease annotations
Evidence codes: IEA electronic annotation

Associated genes (1):
- Gdap2 (ganglioside-induced differentiation-associated-protein 2): implicated via orthology, IEA based on GDAP2 (Hsa), Gdap2 (Dme)

Disease: autosomal recessive spinocerebellar ataxia 27
An autosomal recessive cerebellar ataxia characterized by adult onset of progressive gait difficulties and other cerebellar signs that has material basis in homozygous or compound heterozygous mutation in the GDAP2 gene on chromosome 1p12.
Identifier: DOID:0111616
Synonyms: SCAR27
Parent terms: is a autosomal recessive cerebellar ataxia
